Organism: Homo sapiens
Source: Enrichr library Rummagene signatures
Set type: gene sets mined from supplementary tables of open-access papers
Resource: https://rummagene.com/

Labelled up (573):
AADAC, ABCC3, ABHD2, ACAA1, ACAA2, ACADM, ACADVL, ACE2, ADAM28, ADH1A, ADH1B, ADH1C, ADI1, ADM, ADRA2A, AFF4, AGR2, AGR3, AGT, AHCYL1, AHCYL2, AKAP13, AKAP9, AKR1B10, AKR1B15,
AKR1C1, AKR1C2, AKR1C3, AKR1C4, AKR7A2, AKR7A3, AKR7L, ALB, ALDH1A1, ALDH1A2, ALDH2, ALDH3A2, ALDOB, ALKAL2, AMBP, AMN, ANKRD37, ANO1, ANPEP, ANXA10, ANXA13, ANXA4, ANXA5, AOX1, APCDD1,
APIP, AQP1, AREG, ARF4, ARHGAP26, ARHGEF40, ARL14, ASGR2, ASPHD1, ATF3, ATP1A1, ATP1B1, B2M, B3GALT2, B3GNT5, B3GNT7, BAAT, BAG1, BAZ2B, BBOX1, BBX, BCL10, BDH2, BHLHE40, BHLHE41,
BIRC3, BMP2, BNIP3, BORCS7, BPIFB1, BTG2, C2CD4C, C3, CA2, CA4, CA9, CALD1, CALM1, CAMK2N1, CANX, CAPN12, CAPN2, CAPN5, CAPN8, CAT, CAV2, CBR1, CCDC141, CCDC198, CCDC50,
CCL20, CCL28, CCNG1, CCNL1, CCPG1, CD164, CD59, CD74, CDC50B, CDKN1A, CEP57, CES1, CES1P1, CFH, CFI, CFTR, CHP1, CHPT1, CHST4, CIRBP, CLCN3, CLDN10, CLDN18, CLDN2, CLINT1,
CLK1, CLU, CMBL, CNDP2, CORO2A, COX7C, CPD, CPEB4, CREB5, CRIP2, CRISP3, CRP, CRYZ, CSRNP1, CST3, CTNNA1, CTSD, CTSH, CTTNBP2, CXADR, CXCL1, CXCL2, CXCL3, CXCL5, CXCL6,
CYB5A, CYP2C18, CYP3A5, CYP4F11, CYP4F12, CYP4F2, CYP4F3, CYP4V2, CYSTM1, DACH1, DAZAP2, DCDC2, DDAH1, DDR1, DDX5, DEFB1, DEFB4A, DEFB4B, DEPDC1B, DHRS9, DLGAP1, DNAJC22, DPYD, DUOX2, DUOXA2,
DUSP1, DUSP4, DUSP5, DUSP6, ECHDC2, ECM1, EEIG1, EFHD2, EGR1, ELF3, ELOVL7, EPB41L4A, EPHA2, EPHX1, EPS8, EPS8L3, ERBIN, ERICH5, ERLN, ERN2, ERRFI1, ETV1, EZR, F2RL1, F3,
F5, FA2H, FAM107B, FAM133A, FAM133B, FAM3D, FBLIM1, FBXL5, FCGBP, FGF19, FGFR2, FGG, FHIT, FILIP1L, FKBP2, FMO5, FOS, FOSB, FRMD4B, FXYD2, GABARAPL1, GABARAPL3, GABRB3, GABRP, GADD45A,
GADD45B, GALE, GATM, GBP1, GBP2, GBP3, GC, GCC2, GCLM, GDA, GDF15, GEM, GJA1, GJB1, GLIS3, GLRX, GOLIM4, GOLM1, GOT1, GPT, GPX2, GRAMD1B, GSN, GSTA1, GSTA2,
GSTA3, GSTA5, GSTK1, HBEGF, HERPUD1, HGD, HHEX, HIF1A, HIGD2A, HIGD2B, HLA-DQA1, HLA-DQA2, HLA-DQB1, HLA-DQB2, HLA-DRA, HLA-DRB1, HLA-DRB3, HLA-DRB4, HLA-DRB5, HNF1B, HNMT, HNRNPH1, HOMER2, HPGD, HS3ST1,
HSD17B11, HSD17B4, ID2, IER2, IER3, IFI27, IFI27L1, IFI27L2, IFI44L, IGFALS, IL6ST, INAVA, IQGAP2, IRF1, ISG20, ITGB1, ITM2B, IYD, JCHAIN, JUN, JUNB, JUND, KCNC4, KCNJ15, KCNJ16,
KCNK5, KDM6B, KIF12, KLF2, KLF4, KLF5, KLF6, KLF9, KLK11, KRT16, LAMA3, LAMP2, LCN2, LDLR, LGALS2, LGALS4, LIMA1, LIMCH1, LIPH, LMBRD1, LMO7, LYPD6B, MACF1, MAFF, MAGI1,
MAP2K3, MAP9, MBP, MCL1, MGST1, MGST2, MIDN, MLPH, MME, MMP1, MMP7, MOGAT1, MPC2, MSMB, MT-CYB, MT-ND3, MTUS1, MUC1, MUC13, MUC3A, MUC3B, MUC5AC, MUC5B, MUC6, MUCL3,
MYOM1, MYRF, N4BP2L2, NDRG2, NDUFC1, NEDD9, NFIA, NFIB, NFIC, NFKBIA, NFKBIZ, NHERF1, NOSTRIN, NPDC1, NR0B2, NR2F1, NR2F2, NR4A1, NRARP, NUDT4, OCLN, ONECUT1, ONECUT2, PAH, PCK1,
PDK4, PDZK1, PDZK1P1, PFKFB3, PHLDA2, PHYH, PIGR, PIK3C2G, PIM3, PJA2, PLAUR, PLD1, PLIN2, PLK2, PLK3, PLLP, PLPP2, PLXNB2, PNRC1, PPDPF, PPP1R15A, PTGR1, PTPRH, PTPRN2, RAB11FIP1,
RAB11FIP2, RALYL, RAP1GAP, RAP2B, RASEF, RASSF6, RBM47, RBP4, RBPMS, RDH12, REC8, REG4, RGS3, RHOB, RHOU, RIC3, RNASE1, RND1, RNF128, RPS27L, RSRP1, RTN4, SARAF, SAT1, SCGB2A1,
SCGB2A2, SCGB3A1, SCP2, SDC1, SDCBP, SDCBP2, SELENOK, SELENOP, SEMA6A, SERINC2, SERPINA5, SERPINA6, SERPING1, SFRP5, SGK1, SGMS2, SH3YL1, SHROOM3, SLC12A2, SLC13A1, SLC14A1, SLC15A1, SLC16A4, SLC16A7, SLC17A4,
SLC1A1, SLC25A25, SLC26A3, SLC28A2, SLC38A11, SLC3A1, SLC44A4, SLC4A4, SLC67A1, SLC6A19, SLC9A1, SLPI, SMIM14, SMIM22, SMIM24, SMIM31, SMPD3, SNRPN, SNURF, SOCS3, SOD2, SON, SORBS2, SPAG16, SPATS2L,
SPINK4, SPINK5, SPOCK2, SPP1, SQSTM1, SRSF5, STARD10, STOM, STXBP6, SUCLG2, SULT1C2, SULT1C3, SULT1C4, SYT8, TAX1BP1, TC2N, TCIM, TCN2, TENT5A, TESC, TFF1, TFF2, TFF3, TIPARP, TLE4,
TLE5, TM4SF1, TM4SF4, TMED7, TMED7-TICAM2, TMEM37, TMEM59, TMEM86B, TMPRSS2, TMSB4X, TNFAIP2, TNFAIP3, TNFRSF14, TNNI2, TOB1, TPM1, TRAK1, TRIB1, TSC22D1, TSPO, TST, TTLL7, TTN, TTR, TUBB2A,
TUBB4B, UBC, UBE2D3, UBE2E3, UBL3, UGT2A3, UGT2B10, UGT2B11, UGT2B15, UGT2B17, UGT2B28, UGT2B4, UGT2B7, UQCRQ, USH1C, VAMP2, VAMP8, VIM, VMP1, VNN1, VPS13A, VPS37B, VSIG1, VSIG2, VTN,
WEE1, WSB1, XAF1, YPEL2, YPEL5, ZBTB38, ZBTB7A, ZC3H12A, ZFAND5, ZFP36, ZFP36L1, ZFP36L2, ZG16B, ZNF117, ZNF490, ZNF595, ZNF708, ZNF716, ZNF718, ZNF726, ZNF728, ZNF732, ZNF90

Gene set: PMC9534837-41421 2022 445 MOESM4 ESM.xlsx-up-gene
Study: PMC9534837
